# L-amino acid transmembrane transporter activity

Organism: Dictyostelium discoideum
Source: Gene Ontology annotations
Aspect: molecular function
Evidence codes: IBA biological aspect of ancestor; IEA electronic annotation

Enables the transfer of an L-amino acid from one side of a membrane to the other. L-amino acids are the L-enantiomers of amino acids.

Genes annotated directly (2):
- ctns (hypothetical protein): enables, IEA
- DDB_G0293074 (hypothetical protein): enables, IBA

Further genes annotated to more specific terms (5):
mcfS, mcfL, mcfO, mcfY, mcfD

Identifier: GO:0015179
Parent terms: is a amino acid transmembrane transporter activity; is a carboxylic acid transmembrane transporter activity
Child terms with annotated genes: L-ornithine transmembrane transporter activity (4); L-glutamate transmembrane transporter activity (1); L-aspartate transmembrane transporter activity (1); L-cystine transmembrane transporter activity (1)
